increased spongiotrophoblast size
Mus musculus (genes given as human orthologs), Harmonizome dataset MPO Gene-Phenotype Associations

greater size of the middle layer of the placenta between the outermost giant cells and the innermost labyrinth layer; it has a structural role and also produces several layer-specific secreted factors (Mammalian Phenotype Ontology, MP_0012098)

Link: http://www.informatics.jax.org/searches/Phat.cgi?id=MP:0012098
Set type: phenotype
Association: gene-phenotype associations from phenotyping studies of knockout mice
Measurement: association by various assays depending on phenotype

Genes (8):
- ARID1A (AT-rich interaction domain 1A)
- NRK (Nik related kinase)
- NODAL (nodal growth differentiation factor)
- PLAC1 (placenta associated 1)
- HSD17B2 (hydroxysteroid 17-beta dehydrogenase 2)
- CITED1 (Cbp/p300 interacting transactivator with ED-rich tail 1)
- CSF2 (colony stimulating factor 2)
- PHLDA2 (pleckstrin homology like domain family A member 2)
